Organism: Candida parapsilosis CDC317
Source: Gene Ontology annotations
Aspect: molecular function
Evidence codes: IEA electronic annotation

Genes annotated directly: enables, IEA (10):
- ARC15 (Arc15p)
- ARC18 (Arc18p)
- ARC19 (Arc19p)
- ARC35 (Arc35p)
- ARC40 (Arc40p)
- ARP2 (actin-related protein 2)
- ARP3 (actin-related protein 3)
- BNI1 (formin)
- MYO5 (myosin 5)
- TPM2 (tropomyosin)

Further genes annotated to more specific terms (1):
CPAR2_802120

GO term: actin filament binding
Binding to an actin filament, also known as F-actin, a helical filamentous polymer of globular G-actin subunits.
Identifier: GO:0051015
Synonyms: F-actin binding
Parent terms: is a actin binding; is a protein-containing complex binding
Child terms with annotated genes: actin lateral binding (1)
